GO term: nuclear protein quality control by the ubiquitin-proteasome system
Species: Macaca mulatta
Database: Gene Ontology annotations
Description: A protein quality control pathway that results in the breakdown of misfolded, damaged or unassembled proteins via a mechanism in which the proteins are ubiquitinated, and then targeted to nuclear proteasomes for degradation.
Identifier: GO:0071630
Synonyms: nucleus-associated proteasomal ubiquitin-dependent protein breakdown; nucleus-associated proteasomal ubiquitin-dependent protein catabolism; nucleus-associated proteasomal ubiquitin-dependent protein degradation; ubiquitin-dependent catabolism of misfolded proteins by nucleus-associated proteasome
Parent terms: is a protein quality control for misfolded or incompletely synthesized proteins; is a proteasome-mediated ubiquitin-dependent protein catabolic process; part of cellular response to misfolded protein
Aspect: biological process
Evidence codes: IBA biological aspect of ancestor; IEA electronic annotation

Genes annotated directly (3):
- CUL3 (cullin 3): involved in, IEA
- KLHL15 (kelch like family member 15): involved in, IEA; IBA
- UBR5 (ubiquitin protein ligase E3 component n-recognin 5): involved in, IEA
